Organism: Caenorhabditis elegans
Source: Alliance of Genome Resources disease annotations
Evidence codes: IEA electronic annotation

Associated genes (5):
- del-4 (Amiloride-sensitive sodium channel): implicated via orthology, IEA based on SCNN1G (Hsa)
- mec-10 (Degenerin mec-10): implicated via orthology, IEA based on SCNN1G (Hsa)
- unc-8 (Degenerin unc-8): implicated via orthology, IEA based on SCNN1G (Hsa)
- del-1 (Amiloride-sensitive sodium channel subunit alpha;Degenerin del-1): implicated via orthology, IEA based on SCNN1G (Hsa)
- mec-4 (Degenerin mec-4): implicated via orthology, IEA based on SCNN1G (Hsa)

Disease: bronchiectasis 3
A bronchiectasis that has material basis in mutation in the gene encoding the gamma subunit of the epithelial sodium channel.
Identifier: DOID:0080528
Synonyms: BESC3; bronchiectasis with or without elevated sweat chloride 3
Parent terms: is a autosomal dominant disease; is a bronchiectasis
